Organism: Homo sapiens
Source: Harmonizome dataset GeneSigDB Published Gene Signatures
Set type: PubMedID
Association: gene-PubMedID associations by PubMedID of publication reporting gene signature
Measurement: association by data aggregation

Genes (16):
ACTB ACTG1 CLC DUT EHD1 EIF5A FEN1 FKBP4 LGALS1 NME1 PROX1 PSMB7 RRM1 STMN1 TPM3 TPT1

Set: 17502455-Table1
Study: PMID:17502455
Link: http://genesigdb.org/genesigdb/signaturedetail.jsp?signatureId=17502455-Table1
